Transcription factor: BACH1 (BTB domain and CNC homolog 1)
Species: Homo sapiens
Database: ChEA3 tissue library, retina
Content: genes co-expressed with the factor in samples of this tissue

Co-expressed genes (300):
ZNF543, BRWD1, ZNF625, WNK3, ZNF544, ZNF91, ZNF14, ZNF880, ANKRD12, XIAP, MORC3, ZFX, PRKD3, RLIM, PRELID2, ZNF573, FAM171B, ZBTB46, ZNF805, DYRK1A, ZNF136, AGTPBP1, TRAPPC8, AF165138.7, ZNF564,
ZNF578, RAD54B, BRD1, DENND4A, CCDC7, ZNF780B, TIAM1, FSBP, CFAP47, ZNF700, ARHGAP12, WDR7, SLC4A7, VMA21, ZNF236, DNAJB14, CT45A11P, CEP44, CEP192, ATRX, RIMS1, PDE8A, CASP8AP2, AL356053.1, RBP3,
FAM20B, ZNF418, ACOX1, TMEM232, DPP8, RALGAPA1, EVI5, VWA8, TTBK2, CEACAM16, RP11-849F2.7, MAP3K1, CRKL, ATP6V1A, CAMSAP1, TASP1, TRPC1, SV2B, RP3-400B16.2, NRIP1, ZNF791, PPP3R1, ZNF800, SYDE2, NFATC3,
ABHD17B, NSFP1, USP16, ZNF254, EID2B, IGSF11, SGTB, SFMBT2, CHD6, LPGAT1, CDK13, DHTKD1, RP11-707M1.1, KLHL15, OMA1, CEP112, PNRC1, RP11-667F9.1, CDKL4, ULK4, URI1, SPECC1L, LIN7C, DISC1, AQP4,
RP11-237P21.1, EXOC6, DMD, GPM6B, AC007389.1, CTD-3138B18.4, ZNF560, GUCY2F, RP11-206L10.8, HECTD1, CATSPERT, PARGP1, AL513412.1, RIMS2, MAN1A2, HIPK3, BRWD3, SLC4A10, CHD9, CCSER1, DIP2A, TF, ZNF569, LRRC37A15P, ZNF782,
SCAPER, CCSAP, STAG2, LIFR, HAPSTR1, ZNF709, ITPR2, FBXL17, PLA2G12B, NRSN1, SETD3, ENO1P4, CLPX, FAM169A, YPEL2, WBP2NL, BBS9, ZNF790, RP4-791K14.2, HACE1, ZNF460, DNAAF11, GUCA1B, AIPL1, ARL4D,
STPG2, UBR1, TMED4, ZNF737, FSTL5, NEK1, GAN, KIF16B, TBCEL, USP32, KRABD2, SLC9A6, USH2A, HTR4, C1QL3, ELSPBP1, RRP1B, UBE3A, EML6, TTC33, RP5-1136G13.1, RMC1, YY1AP1, BNIP2, BMS1P7,
RASSF2, CPE, GPR37, EML5, KLHL24, RP11-632K20.7, C1orf141, PCCA, ACBD5, MLH3, LYST, CRX, TLK2, RP11-582E3.4, THSD7B, WDR47, FMN1, CACNA1F, KLHDC1, TBC1D12, CBX8, BIVM-ERCC5, PCDH15, CHRM4, GLUL,
ANKAR, KRT8P46, AKR1E2, LRRC49, ZNF772, MINDY2, SUZ12P1, TIGD4, SPATA7, AC011330.5, TMX4, ATF7IP2, ARHGAP10, ZBTB6, CADM2, TMEM67, OR5P3, EXOC8, KDM6A, BANP, SENP6, ZZZ3, RSBN1L, TMEM215, PWWP2AP1,
SLC25A25, DPY19L1P1, HOOK1, ABCA10, SCLT1, TADA2A, SERINC1, ZFP14, SYP, ZRANB1, RP11-98J23.2, MFSD11, SNX29, DNAH7, MED13, ZNF394, THAP5, RP11-508N22.6, ZDHHC2, SNRK, KIAA1614, INTS2, RO60, UNC119, PPM1B,
ABCD2, AC096949.1, ESCO1, VN1R93P, ZNF516, TCF20, ZNF264, ZNF253, EPB41L5, RP11-382M14.1, GPR160, SAMSN1, CNKSR2, RP11-235E17.2, KRT18P33, AGGF1, GNB1, CHIC1, TAF9B, RNF170, SLC1A2, OXR1, IMPG2, FSCN2, DLG4,
DYNC2H1, TULP4, CCDC134, WAPL, CTD-2666L21.1, ITSN1, TTC39C, GALK2, NAB1, ACSL6, THSD1, ANO2, USP10, BCLAF3, RP11-231C14.6, QRICH2, CD47, GRK4, VN1R85P, BTBD8, PHF20, SOWAHA, MICU3, RPL23AP76, SWT1
